# fumarate metabolic process

Organism: Canis lupus familiaris
Source: Gene Ontology annotations
Aspect: biological process
Evidence codes: IBA biological aspect of ancestor; IEA electronic annotation

The chemical reactions and pathways involving fumarate, the anion of trans-1,2-ethenedicarboxylic acid, the diastereoisomer of maleate. It is a key intermediate in metabolism and is formed in the TCA cycle from succinate and converted into malate.

Genes annotated directly (1):
- FH (fumarate hydratase): involved in, IEA; IBA

Identifier: GO:0006106
Synonyms: fumarate metabolism
Parent terms: is a dicarboxylic acid metabolic process
